GO term: regulation of mitotic spindle elongation (spindle phase three)
Species: Aspergillus nidulans FGSC A4
Database: Gene Ontology annotations
Description: Any process that modulates the frequency, rate or extent of the cell cycle process in which the distance is lengthened between poles of the mitotic spindle during mitotic anaphase B (spindle phase three).
Identifier: GO:0110162
Parent terms: is a regulation of mitotic spindle elongation; is a regulation of mitotic spindle organization
Regulates: regulates mitotic spindle elongation (spindle phase three)
Aspect: biological process
Evidence codes: IEA electronic annotation

Genes annotated directly (1):
- ANIA_05797 (inositol polyphosphate kinase VIP1): involved in, IEA
